HMGB2 (high mobility group box 2)
Homo sapiens, TFLink, small-scale evidence

Targets (2):
- GFI1B (growth factor independent 1B transcriptional repressor): inferred by curator [TRRUST]; PMID 19965638, 29087512
- TNF (tumor necrosis factor): inferred by curator [TRRUST]; PMID 18218727, 29087512
